microRNA set: SMURF1
Species: Homo sapiens
Database: miEAA, NPInter mature

microRNAs (72):
- hsa-miR-106a-3p
- hsa-miR-106b-3p
- hsa-miR-1207-3p
- hsa-miR-1208
- hsa-miR-1226-3p
- hsa-miR-1245a
- hsa-miR-1290
- hsa-miR-137-3p
- hsa-miR-140-3p
- hsa-miR-142-3p
- hsa-miR-153-3p
- hsa-miR-15a-3p
- hsa-miR-15b-3p
- hsa-miR-16-1-3p
- hsa-miR-17-3p
- hsa-miR-194-3p
- hsa-miR-194-5p
- hsa-miR-195-3p
- hsa-miR-200b-3p
- hsa-miR-200c-3p
- hsa-miR-2052
- hsa-miR-20a-3p
- hsa-miR-20b-3p
- hsa-miR-25-3p
- hsa-miR-29a-3p
- hsa-miR-3140-3p
- hsa-miR-3174
- hsa-miR-3193
- hsa-miR-32-3p
- hsa-miR-323a-3p
- hsa-miR-33a-3p
- hsa-miR-340-3p
- hsa-miR-345-5p
- hsa-miR-34b-3p
- hsa-miR-363-3p
- hsa-miR-367-3p
- hsa-miR-370-3p
- hsa-miR-376a-3p
- hsa-miR-376b-3p
- hsa-miR-376c-3p
- hsa-miR-379-3p
- hsa-miR-411-3p
- hsa-miR-424-3p
- hsa-miR-4261
- hsa-miR-4276
- hsa-miR-4280
- hsa-miR-429
- hsa-miR-448
- hsa-miR-452-3p
- hsa-miR-489-3p
- hsa-miR-495-3p
- hsa-miR-497-3p
- hsa-miR-503-5p
- hsa-miR-513b-5p
- hsa-miR-514a-3p
- hsa-miR-514b-3p
- hsa-miR-519d-3p
- hsa-miR-520d-3p
- hsa-miR-524-3p
- hsa-miR-526b-3p
- hsa-miR-548c-3p
- hsa-miR-5590-3p
- hsa-miR-5688
- hsa-miR-574-3p
- hsa-miR-596
- hsa-miR-624-3p
- hsa-miR-641
- hsa-miR-6838-5p
- hsa-miR-885-3p
- hsa-miR-92a-1-5p
- hsa-miR-92b-3p
- hsa-miR-93-3p
